defense response to Gram-negative bacterium (GO:0050829)
Caenorhabditis elegans, WormEnrichr library GO Biological Process GeneRIF Predicted zscore

Set type: genes predicted for the term from their co-expression with genes already linked to it

Genes (200):
aat-5, abts-3, ace-2, acy-3, aex-3, akap-1, ampd-1, atgp-1, azin-1, bam-2, bar-1, C14A4.12, C26D10.6, C34F6.10, camt-1, catp-7, cdh-1, cebp-1, ceh-18, cest-26, ckr-2, clh-1, clip-1, cpna-1, daf-5,
dapk-1, deb-1, dgk-5, DH11.5, dkf-2, dlk-1, dnbp-1, dyc-1, dyn-1, eat-17, eat-6, egl-10, egl-15, egl-19, egl-4, egl-44, egl-8, eps-8, exc-5, exc-7, F21D12.3, F28C1.3, F32B5.6, F32B5.7, F46G10.2,
F54D1.6, F55H12.3, fbxl-1, frm-3, frm-7, gbb-1, gcy-28, gei-1, gfrl-1, glt-4, gon-2, gpcp-1, H10E21.5, H11E01.3, hda-4, hif-1, hir-1, hlh-30, ifo-1, ilcr-1, inx-1, ist-1, itx-1, jph-1, K05F1.6,
kcc-2, ketn-1, kin-1, kin-2, kin-29, klf-1, klp-4, lec-3, let-756, lev-10, lfi-1, lim-9, lin-14, lin-18, lin-2, lin-59, madf-9, maph-1.1, mbl-1, mca-2, mca-3, mef-2, mgl-2, mig-39, mlk-1,
mnk-1, mpz-1, mrp-1, ncr-1, ncs-2, ncx-2, nep-11, nep-2, nep-21, nep-26, nfki-1, nhr-1, nhr-14, nhr-3, nhr-45, nhr-5, nhr-88, nhx-4, nkb-1, nkb-3, nlg-1, npr-28, nrx-1, olrn-1, par-1,
pat-12, pde-4, pde-6, pdfr-1, pes-7, pitp-1, pkc-1, plc-1, ptl-1, ptp-1, qui-1, rbc-1, rbf-1, rgs-6, rig-6, rpy-1, rskn-2, saeg-1, sem-4, sipa-1, slo-1, slo-2, sma-9, soc-2, spv-1,
T01E8.1, T12A7.2, T12D8.9, T13H5.1, T19D12.6, T23F2.2, T28D6.4, tax-6, tep-1, tom-1, tpa-1, tps-1, tps-2, trak-1, tub-2, twk-8, unc-1, unc-10, unc-103, unc-13, unc-14, unc-16, unc-18, unc-2, unc-36,
unc-43, unc-49, unc-53, unc-64, unc-68, unc-7, unc-73, unc-79, unc-80, unc-82, unc-9, unk-1, vhp-1, W05F2.4, W06H8.6, wdr-62, xbx-5, Y43E12A.2, Y54G2A.26, ZC190.4, ZC581.9, zfh-2, ZK121.2, ZK470.2, zyx-1
